Set: ovary hemorrhage
Species: Mus musculus (genes given as human orthologs)
Database: Harmonizome dataset MPO Gene-Phenotype Associations
Description: presence of bleeding in the ovary (Mammalian Phenotype Ontology, MP_0004834)
Link: http://www.informatics.jax.org/searches/Phat.cgi?id=MP:0004834
Set type: phenotype
Association: gene-phenotype associations from phenotyping studies of knockout mice
Measurement: association by various assays depending on phenotype

Genes (9):
ARID4A, CYP19A1, ESR1, FANCA, FOXC1, FSHR, HSF2, INHA, NR1H3
